Klf4 (Kruppel-like transcription factor 4 (gut)) (part 4 of 8)
Mus musculus, UniBind robust binding sites

Method: ChIP-seq peaks with a well-placed motif match, within 1000 bases of a transcription start site; from most of the collection's experiments

Genes with a site, most supported first, continued:
Nfkbid, Rbm42, Dmkn, Fxyd5, Lsm14a, ENSMUSG00000108732, ENSMUSG00000086631, ENSMUSG00000097509, Gm30684, Pop4, Gm28453, Zfp788, Gm2381, Gm17768, Zfp715, Nr1h2, Zfp473, Pnkp, Gm45619, Lin7b, Dbp, Grin2d, Abcc8, Kcnc1, Spty2d1,
Gm32031, E2f8, Gm2788, Gm27252, Apba2, Isg20, Ngrn, 2900076A07Rik, Eed, E230029C05Rik, Nars2, C230038L03Rik, Capn5, ENSMUSG00000097749, Map6, Xrra1, Spcs2, P4ha3, Ppme1, C2cd3, Stard10, ENSMUSG00000110239, Rnf121, Xndc1, Tub,
ENSMUSG00000099803, Galnt18, Mical2, Copb1, Arl6ip1, Knop1, Iqck, Gm30717, Tmem219, Rgs10, Htra1, Utf1, Urah, Gm45717, Ifitm1, Pnpla2, Polr2l, Mob2, Trpm5, Slc67a1, Gm44930, Tpcn2, Insr, Zfp358, Atp11a,
Fgfr1, Rab11fip1, Saraf, Eri1, Hand2os1, Hpf1, Psd3, Upf1, Uba52, Smad1, Smarca5, Mir1199, Dcaf15, Gm37352, Syce2, ENSMUSG00000098534, Zfp423, Heatr3, ENSMUSG00000055968, Mir7071, Brd7, Nkd1, Mmp2, Katnb1, Pard6a,
Acd, Slc7a6os, Prmt7, Smpd3, Cdh3, Tango6, Cfdp1, Chst5, Gabarapl2, Clmb, Foxc2, Gm27011, Cbfa2t3, Rhou, Fsaf1, Gnpat, Gm45746, Fam76b, Fbxl12os, Gm48069, Tyk2, Dock6, Tbx20, Septin7, St14,
Dcps, Srpra, Foxred1, Jhy, Mir100hg, Sc5d, Hmbs, Cenatac, Gm47186, Foxr1, Dscaml1, 4833428L15Rik, Zbtb16, Dixdc1, Ppp2r1b, Poglut3, Hykk, Chrnb4, ENSMUSG00000103486, Larp6, Paqr5, Cln6, Map2k1, Megf11, Spg21,
Snx1, Herc1, Cgnl1, Arpp19, Mlip, Phip, Prss35, 9330159M07Rik, Gm26611, Pxylp1, Copb2, ENSMUSG00000051074, Slco2a1, Rab6b, Uba5, Acad11, Acp3, Gm28548, Ppm1m, Rpl29, Tusc2, Ip6k1, 4930535L15Rik, Rnf123, Clasp2,
4930520O04Rik, ENSMUSG00000097821, 4930593C16Rik, Zbtb47, ENSMUSG00000097820, Higd1a, ENSMUSG00000111079, Lars2, Sacm1l, Prickle3, Xk, AA414768, Slc25a5, Steep1, Ube2a, ENSMUSG00000087365, Atp11c, Eola1, G6pdx, Klhl15, Magt1, Armcx2, BC065397, Tmem164, Apex2,
Sms, Zrsr2, Xkr4, Snhg6, Tram1, Kcnb2, Tmem70, Kcnq5, Zfp451, Imp4, Vma22, Arid5a, Cox5b, Chst10, Poglut2, Bivm, Asnsd1, Gm28551, Asdurf, Ankrd44, Boll, Pard3b, Creb1, ENSMUSG00000094050, Rufy4,
Cyp27a1, Obsl1, Gm28386, Irs1, Dner, Mir5126, ENSMUSG00000101328, Fam174a, Steap3, Celrr, Ccdc93, Tmem163, Zbed6, Zc3h11a, Klhl12, Gm37935, Tmem9, Kif21b, Gm15850, Dennd1b, Glrx2, Niban1, Rgs16, 4930452N14Rik, 4930532M18Rik,
Tdrd5, ENSMUSG00000103705, Cacybp, 4933417C20Rik, Klhl20, Nos1ap, ENSMUSG00000053925, Smyd3, Hlx, Eprs1, ENSMUSG00000097261, Kcnh1, Zc3h12d, Txlnb, Gm20655, Mtfr2, Enpp1, Trmt11, Rnf217, Tspyl1, Tube1, Fam229b, Hace1, Msl3l2, Unc5b,
Adamts14, Stox1, Ipmk, Susd2, Gstt1, Gm48276, Agpat3, ENSMUSG00000055704, Kiss1r, Tmem259, Cnn2, Abhd17a, Gm29093, Gng7, Eef2, Tle2, Gm47560, 4930486F22Rik, 1700113H08Rik, ENSMUSG00000065005, Nr2c1, Gm34983, Bbs10, Thap2, Kcnmb4,
Llph, Wif1, Gm48435, Gm47582, B4galnt1, Stat6, Coq10a, Ormdl2, Sarnp, Patz1, Tcn2, Lif, Nefh, Rasl10a, Mrps24, Myl7, Nudcd3, A730071L15Rik, Prorsd1, ENSMUSG00000085165, Adra1b, Hnrnpab, Shroom1, Gm74490, ENSMUSG00000081098,
Slc36a1, 2010001A14Rik, Cnot8, 2810021J22Rik, Mrpl55, 2610507I01Rik, 4933439C10Rik, Cops3, Srebf1, Cenpv, Zkscan6, Pfas, Chd3, Cyb5d1, Naa38, Mpdu1, Mir1934, Senp3, Tnfsf13os, Cldn7, Mink1, Camta2, Derl2, Mis12, Ankfy1,
Zzef1, Cyb5d2, Hic1, Prpf8, Eral1, Spag5, Slc46a1, Ccnq, ENSMUSG00000084969, Dusp14, Tada2a, Aatf, Ska2, Prr11, Rnf43, Fam117a, Gm11521, Calcoco2, Cbx1, Socs7, Epop, Stac2, Med1, Cdc6, Stat5a,
Naglu, Cntd1, Arl4d, Nags, Tmub2, Gpatch8, Arf2, Gm11624, Cacng4, ENSMUSG00000087259, Fdxr, Hid1, ENSMUSG00000085651, Nt5c, Recql5, Sap30bp, Itgb4, ENSMUSG00000056032, Syngr2, Gm20708, Afmid, Tk1, Cbx4, Rnf213, Actg1,
Hgs, Arl16, Sirt7, Mir6936, Rab40b, Dtnb, Dnmt3a, Sf3b6, Atad2b, Klhl29, Cyria, ENSMUSG00000097627, Lpin1, Gm49697, Id2, Rnf144a, Mir6538, Cmpk2, Fam110c, Atxn7l1, Tspan13, Mia2, Klhdc2, Arid4a, 3110056K07Rik,
ENSMUSG00000114028, Daam1, Gpr135, ENSMUSG00000087700, Gphn, Gm48226, Dpf3, Dcaf4, Fam161b, Coq6, Tmem63c, Gm48383, Dglucy, Gon7, Gm28051, Clmn, Tcl1, Vrk1, Cyp46a1, Gm16596, Mir345, Begain, B830012L14Rik, Gm266, Zfyve21,
Xrcc3, Nudt14, ENSMUSG00000113259, Gm47507, Pfkp, Wdr37, Gm48374, Actn2, Hecw1, Foxc1, Gmds, ENSMUSG00000113965, Slc22a23, Fars2, Lyrm4, ENSMUSG00000100022, Bmp6, Nol7, Jarid2, Dtnbp1, Mylip, Gmpr, Atxn1, Card19, Diras2,
Zfp346, Lman2, Prr7, Ddx41, ENSMUSG00000114633, Caml, Hnrnpa0, Mir6369, Hnrnpk, Rmi1, Gm48795, Fancc, Prxl2c, Nkd2, Rhobtb3, Arb2a, Nr2f1os, Mtx3, Gm15620, Sv2c, Cenph, ENSMUSG00000093334, ENSMUSG00000072723, Gm26661, Rpp14,
Thoc7, Sec24c, Gm47920, Gm18215, Ccdc66, Nisch, Hacl1, Btd, Gm49387, Shld2, Gm2791, Gm41148, Gm35360, Tmem260, Gm49342, Pnp, Mettl17, Gm49086, Supt16, ENSMUSG00000097533, Chd8, Bcl2l2, Gm20521, Jph4, Nynrin,
Zmym2, Gja3, Shisa2, Dleu7, Kif13b, Mir6950, Pdlim2, Bmp1, Gm48970, ENSMUSG00000097903, 2610035F20Rik, Itgbl1, Nup155, Lmbrd2, Skp2, Kcns2, Gm34150, Gm8705, Slc25a32, Dcaf13, Trps1, Deptor, Mtbp, Mrpl13, Kcnq3,
Gm27242, ENSMUSG00000099958, Gpihbp1, ENSMUSG00000088128, Gpaa1, Hsf1, Bop1, Cpsf1, Foxh1, Card10, Dmc1, Tomm22, Sun2, Gm16576, Dnal4, Cbx7, Sack1f, Sult4a1, Arhgap8, Lncppara, Cerk, Panx2, Dennd6b, Slc48a1, Kansl2,
Wnt10b, Racgap1, Slc11a2, Tfcp2, Pou6f1, Gm49492, Galnt6, Krt7, Gm671, Hoxc13, Mir615, Smug1, Zfp385a, ENSMUSG00000005983, Ift38, ENSMUSG00000103481, Bfar, Pphln1-ps1, Ube2v2, Pkp2, Yars2, Ube2l3, Septin5, Ece2, Polr2h,
Ephb3, Mir7680, Liph, Senp2, Rfc4, ENSMUSG00000116733, Tmem44, Xxylt1, ENSMUSG00000116714, Zfp148, Mix23, Arhgap31, Gap43, Ift57, Nit2, ENSMUSG00000097876, Cldnd1, Gm48979, Get1, Bace2, Zbtb21, Scaf8, Gm21926, Dynlt1a, Prr18,
Prkn, Igf2r, ENSMUSG00000089525, Zfp54, Zfp760, Zscan10, Flywch1, Gm16275, Flywch2, Nherf2, Npw, Nme3, Pigq, Decr2, ENSMUSG00000116884, Zfp523, ENSMUSG00000117171, Cpne5, Tmem217b, Mdga1, Ndufv3, Gm38099, Gm50455, Morc2b, Marchf2,
Hsd17b8, Notch4, Mpig6b, Tubb5, 2310061I04Rik, Gm16279, H2-T24, Rpp21, Mrps10, Mdfi, Plcl2, Satb1, Slc5a7, Tnfaip8l1, Mydgf, Ranbp3, Clpp, Crb3, Dlgap1, Gm20703, Yipf4, Fam98a, Crim1, ENSMUSG00000117648, Qpct,
Dhx57, Morn2, Cox7a2l, Mta3, ENSMUSG00000117431, Srbd1, Epcam, Gm50039, Msh6, Fbxo11, Gtf2a1l, Map3k8, 4833419F23Rik, Gm50096, Mpp7, Abhd3, 4930563E18Rik, 4921533I20Rik, Garem1, Zscan30, Pkd2l2, Cdc23, Pfdn1, Rell2, Arhgap26,
Gm15336, Dcp2, Mcc, A930012L18Rik, Dtwd2, Gm16283, Snx2, Snx24, Slc6a7, Mir145a, ENSMUSG00000114210, Rpl17, Snord58b, Smad7, Pias2, Ark2c, Ark2n, ENSMUSG00000056682, Zfp236, ENSMUSG00000088143, Gm31265, Timm21, Aldh3b2, Gstp2, Grk2,
Syt12, Rbm4b, Tmem151a, Ccdc85b, Ovol1, ENSMUSG00000117861, Sipa1, Pcnx3, Tm7sf2, Vps51, Atg2a, Taf6l, Hnrnpul2, ENSMUSG00000114220, Lrrc10b, Tmem109, Stx3, Psat1, Pcsk5, Dmrt1, Asah2, Rnls, Gm47735, Btaf1, Marchf5,
Hells, Zfyve27, Bloc1s2, Ndufb8, Mir6405, Borcs7, Cnnm2, Gm30381, Casp7, Mcm10, Upf2, Pter, C1ql3, Skida1, Msrb2, Gm13377, Psd4, Cacna1b, Pnpla7, Mrpl41, Tor4a, Paxx, Tmem141, Dipk1b, Cacfd1,
Rxra, Ppp1r26, Spout1, Prrx2, Gpr107, D330023K18Rik, Ciz1, Eeig1, St6galnac4, Ak1, Cdk9, Mir2861, Mir3960, 6330409D20Rik, Zbtb43, Golga1, Scai, Ppp6c, ENSMUSG00000098566, Orc4, Mbd5, Tnfaip6, Fmnl2, Rprm, Acvr1c,
Ly75, Pla2r1, Slc25a12, Cerkl, ENSMUSG00000097187, Lrp4, Large2, Chst1, Alkbh3, Abtb2, Prrg4, Dnajc24, ENSMUSG00000074981, Lgr4, Bahd1, Rmdn3, Gm14137, Vps18, Chac1, Rtf1, Tmem87a, Ganc, AV039307, Ttbk2, Map1a,
Ckmt1, Ell3, Duoxa1, Spata5l1, Usp8, Stard7, ENSMUSG00000103957, Kcnip3, Mal, Mertk, Sirpa, Nop56, Mrps26, 4930473A02Rik, Tmem74b, Xkr7, Kif3b, Gss, ENSMUSG00000085010, Trpc4ap, Dsn1, Rpn2, Mroh8, Stk4, Wfdc2,
Eya2, Zmynd8, Sulf2, Cse1l, Adnp, Gm16796, Dok5, Zbp1, Prelid3b, Hrh3, Adrm1, Rps21, Mir3091, Uckl1, Samd10, Gm16685, Lrrcc1, Gm38324, Actl6a, Dnajc19, Bltp1, Cetn4, Bbs12, Gm43439, Noct,
Foxo1, Shox2, Lxn, Gm37256, Rbm46, Rps3a1, Gm37933, Arhgef11, ENSMUSG00000093230, Hdgf, Tmem79, Efna3, Flad1, Atp8b2, Snapin, Chtop, S100a13, S100a1, Rorc, Gm38411, Tdrkh, ENSMUSG00000097515, Gm42463, Pogz, Setdb1,
BC028528, Gm38227, Ankrd35, Gdap2, Wdr3, Man1a2, Dclre1b, Ap4b1, Gm43064, St7l, Capza1, Kcnd3os, Kcnc4, Strip1, ENSMUSG00000078604, Atxn7l2, Clcc1, Cdc14a, Sass6, Trmt13, 1700061I17Rik, Casp6, Lef1os1, Gm43254, Slc9b1,
Manba, Nfkb1, Lamtor3, Gm43689, Gbp2, Ssx2ip, ENSMUSG00000048652, Fubp1, Erich3, Ubxn2b, Chd7, Rad54b, Nkain3, Rngtt, Gm11934, Nfx1, Kif24, Nudt2, Atp8b5, Npr2, ENSMUSG00000092675, Hint2, Galnt12, Stx17, Lexis1,
ENSMUSG00000087614, ENSMUSG00000085654, Dnajc25, ENSMUSG00000092345, Hdhd3, Zfp618, Tmem268, Kdm4c, ENSMUSG00000085482, Klhl9, Gm26566, Gm49890, Caap1, Junos, Kank4, Zfyve9, Bend5, ENSMUSG00000085323, Gm24045, Tspan1, Plk3, Klf17, Ccdc24, Atp6v0b, Dph2,
Edn2, Rlf, Ppt1, Bmp8b, Gjb3, Tmem54, ENSMUSG00000087575, Sync, Iqcc, Pef1, Fabp3, ENSMUSG00000073752, Srsf4, ENSMUSG00000077323, Gm28872, Sesn2, Gm12981, Themis2, Gpr3, ENSMUSG00000086850, Nudc, Cep85, Pithd1, Tcea3, Mrto4,
Emc1, Arhgef10l, Fbxo42, ENSMUSG00000085395, Hspb7, Tmem82, Tnfrsf1b, Cenps, Slc35e2, Steap2, Abcb1a, Sema3e, Napepld, Nup42, Abcf2, ENSMUSG00000054116, Actr3b, Dpp6, ENSMUSG00000085099, Dpysl5, Cgref1, Abhd1, Preb, Zfp513, Gpn1,
ENSMUSG00000107142, E130018O15Rik, Hmx1, Tada2b, Cfap184, Bloc1s4, Gm43701, Wfs1, Qdpr, ENSMUSG00000093029, Atp8a1, Gm5108, 1700019F05Rik, Rasl11b, Cracd, ENSMUSG00000103529, ENSMUSG00000072852, Spmap2l, Naaa, Antxr2, Gm42759, ENSMUSG00000088742, Coq2, ENSMUSG00000087611, Gm42987,
Ptpn13, Pkd2, Cdc7, Glmn, Rpap2, Miat, Tfip11, 2900026A02Rik, Sgsm1, Cmklr1, 2210016L21Rik, Gm15727, Ksr2, Tpcn1, Oas2, Naa25, Tctn1, Pptc7, Arpc3, Vps33a, Zcchc8, Rilpl1, Gm43034, Tmed2, Tmem132c,
Tpst1, Sbds, Tyw1, Bud23, Dnajc30, Ufsp1, Agfg2, Gpr12, Ubl3, Stard13, Rpa3, Umad1, Gm45062, St7, ENSMUSG00000098567, Cped1, LOC118567373, Irf5, Mest, Lncpint, Gm23010, Ssbp1, Zfp282, Gpnmb, Evx1os,
Ggct, Pde1c, Lsm5, Gadd45a, E230016M11Rik, Serbp1, Eif2ak3, Foxi3, Vamp5, Tacr1, Tlx2, Zfp638, Cct7, Pradc1, Gfpt1, H1f10, Gm5577, ENSMUSG00000106591, Gata2, Eefsec, Fbln2, Gm45218, ENSMUSG00000108784, Suclg2, Prok2,
Gm26748, Ppp4r2, ENSMUSG00000098674, Fxyd4, Zfp9, B4galnt3, Cecr2, Usp18, Mfap5, Gm20531, Tapbpl, Dyrk4, ENSMUSG00000056771, 2310001H17Rik, Gm47861, Ybx3, Smim10l1, Lrp6, H2aj, ENSMUSG00000105415, Dera, Bcat1, Gm43910, Ergic2, 4732416N19Rik,
Tmtc1, Prkcg, Ssc5d, Zfp579, ENSMUSG00000109080, Zfp582, Zbtb45, Dhx34, Meiosin, Polr1g, Mark4, Bcl3, Irgq, Gm53033, Zfp574, Zfp526, Pafah1b3, Megf8, Zfp974, Psmc4, Sirt2, Nfkbib, Gm26604, Fam98c, ENSMUSG00000099098,
Psmd8, Tmem147, Tmem147os, Pdcd2l, Lrp3, Gpatch1, Zfp939, ENSMUSG00000046372, Klk11, Gm44707, Klk1, Izumo2, Vrk3, Mir707, Gm15545, Mir150, ENSMUSG00000110279, Kdelr1, Tmem143, Syngr4, Htatip2, Selenos, Gm45081, Gm39027, ENSMUSG00000086628,
Chaserr, St8sia2, Sv2b, 1500012K07Rik, Klhl25, ENSMUSG00000108616, Gm45169, Homer2, 3110040N11Rik, Gm45845, Gm45016, Bnc1, Tmem126a, Gm44907, Rsf1, Dgat2, Relt, Xntrpc, Ampd3, Lyrm1, Dcun1d3, Uqcrc2, Gm45112, Gga2, Zkscan2,
Tufm, Cln3, Gdpd3, Kctd13, Tbc1d10b, Dctpp1, Zfp764, Zfp689, B130055M24Rik, Pycard, Gm45205, Tial1, Gm32816, Bub3, Cpxm2, Gm15677, Abraxas2, Dock1, Insyn2a, Mtg1, Ifitm2, B4galnt4, Irf7, Cend1, Tollip,
Igf2os, Ascl2, Ppfia1, Camsap3, Lrrc8e, Abhd13, Naxd, Tfdp1, Xkr5, Plat, Sfrp1, Unc5d, Prag1, Cfap97, Ing2, ENSMUSG00000074357, Ddx60, Gm45418, Zfp869, Gm20422, Atp13a1, Yjefn3, Ndufa13, Tssk6, Crtc1,
Mir7240, Kcnn1, Abhd8, Mvb12a, ENSMUSG00000094594, Anapc10, Abce1, Rnf150, 1700067K01Rik, Misp3, Palm3, Rad23a, Gm10637, Bbs2, Adgrg1, Dync1li2, ENSMUSG00000110630, Terb1, Cyb5b, Pdpr, Fa2h, Kars1, Terf2ip, Vat1l, Zdhhc7,
A130014A01Rik, Gm26971, Mir7687, Banp, Snai3, Cdk10, Coa6, Mtmr2, Fut4, Pin1, Icam4, Smarca4, Plppr2, ENSMUSG00000097701, Nfrkb, St3gal4, 4930581F22Rik, Gm16096, Gm48740, ENSMUSG00000076355, Nectin1, Dpagt1, Slc37a4, Mpzl3, Gm48840,
Cep164, Sdhd, Timm8b, Cryab, Hspb2, Arhgap20, Zc3h12c, Gm16124, Rab39a, Dmxl2, Dnaja4, Fbxo22, Edc3, 1600029O15Rik, Cd276, Hcn4, Bbs4, ENSMUSG00000095956, Rplp1, Calml4, Snx22, ENSMUSG00000094366, Polr2m, Cilk1, C920006O11Rik,
Ddx43, ENSMUSG00000090724, Irak1bp1, Bckdhb, Gm36278, Tbc1d2b, Xrn1, Slc25a36, Prr23a2, Pccb, Topbp1, Nphp3, Gm33054, Alas1, Gm33564, Camkv, Gm37974, Gmppb, Qars1, Slc26a6, Nme6, ENSMUSG00000070282, Mir26a-1, Ss18l2, Pomgnt2,
ENSMUSG00000111873, Gm47159, Shroom4, Tbc1d25, Usp9x, Ddx3x, Cask, Usp11, Mbnl3, Hprt1, L1cam, Mecp2, Atp6ap1, ENSMUSG00000082244, Snx12, Cxcr3, Tsix, Zdhhc15, Chmp1b2, Tent5d, Cldn34c1, Bhlhb9, Acsl4, Maged2, A230072E10Rik,
Huwe1, Mageh1, 9530051G07Rik, Rps6ka3, Cdkl5, Ctps2, Piga, Gm1720, Hccs, Gm15246, Sox17, Gm37587, Msc, ENSMUSG00000054493, Stau2, Smim39, Kansl3, Gm38033, Gpr45, AI597479, Col5a2, Gtf3c3, Sf3b1, Plcl1, Aox1,
Eef1b2, Ndufs1, Zdbf2, ENSMUSG00000087561, ENSMUSG00000092705, Mettl21a, Gm28982, ENSMUSG00000099707, Xrcc5, Smarcal1, Gm29358, Fev, Cryba2, ENSMUSG00000092932, Armc9, Hjurp, Gm29538, Zranb3, R3hdm1, Atp2b4, Optc, Tmem183a, Gm26642, Lad1, Zfp281,
Platr23, 2310009B15Rik, Gm37045, Cfh, Rabgap1l, Mettl13, Fmo1, Slc19a2, ENSMUSG00000095752, 4933439K11Rik, Gm5533, Gm37542, Mark1, Kctd3, Batf3, ENSMUSG00000097416, Gm10516, Gm37055, Hhat, Cd46, ENSMUSG00000099208, Ccdc170, Syne1, Rgs17, Gm21321,
Ust, Adat2, Pex3, Pde7b, Hbs1l, Eya4, Slc18b1, Ccn2, L3mbtl3, Ptprk, Tpd52l1, ENSMUSG00000111358, Smpd2, Ppil6, ENSMUSG00000090708, Ostm1, Pdss2, Popdc3, Gm15934, Nus1, Asf1a, Hsf2, 4930467K11Rik, ENSMUSG00000112592, Pcbd1,
Supv3l1, 4930507D05Rik, Kifbp, Slc16a9, Bicc1, Tfam, Specc1l, Gstt3, Gm20441, ENSMUSG00000112641, Syde1, ENSMUSG00000112021, R3hdm4, Plk5, Matk, Tjp3, Mfsd12, BC025920, ENSMUSG00000112110, 1700028I16Rik, 1500009L16Rik, Cry1, Rtcb, Hsp90b1, Ttc41,
ENSMUSG00000092686, Nup37, Parpbp, Amdhd1, Ccdc38, Ntn4, Cep290, Tmtc3, Nap1l1, Kcnc2, Cct2, Gm38289, Gns, Mir8104, Gm47862, Avil, Dctn2, Gls2, Rnf185, 8430429K09Rik, Sec14l4, Tbc1d10a, Polm, Zpbp, Bcl11a,
Eml6, Asb3, Gpr75, Npm1, Slit3, Gfpt2, Gm12194, Sap30l, Wnt9a, Flcn, ENSMUSG00000087249, Kcnj12, Pik3r6, Fxr2, Sox15, Tnfsf13, Slc2a4, Elp5, Rpain, Nup88, Spns2, Rap1gap2, Rtn4rl1, Mir22, Tlcd2,
Rab34, Unc119, Poldip2, Vma12, Ksr1, Gm25867, Tefm, Tmem98, ENSMUSG00000065201, Tbx2, Ints2, Rad51c, Tex14, Mrps23, Scpep1, Coil, Cox11, Stxbp4, Acsf2, Mrpl27, Eme1, Samd14, Slc35b1, Gm29477, Mir3063,
Hoxb2, Cdk5rap3, D030028A08Rik, Mrpl10, Lrrc46, ENSMUSG00000047988, Rpl19, Nr1d1, Krt13, P3h4, Stat5b, Retreg3, Tubg1, Rnd2, Nmt1, Fmnl1, ENSMUSG00000092371, Crhr1, Mapt, Limd2, ENSMUSG00000059706, Slc39a11, Mrpl38, Rnf157, Ccdc40,
Tbc1d16, Bahcc1, Mir6935, Efr3b, Adcy3, Ubxn2a, Sdc1, ENSMUSG00000096940, Nbas, Gm9229, Zfp996, Pxdn, Sntg2, Lamb1, Dld, Gm48809, Gm36971, Hectd1, Baz1a, Gm20403, Pnn, Rps29, ENSMUSG00000099021, ENSMUSG00000105788, ENSMUSG00000106279,
Vcpkmt, Six1, Snapc1, Ppp2r5e, Wdr89, Fut8, ENSMUSG00000112150, Exd2, Gm48242, Acot2, Flvcr2, Vash1, Gm8378, Flrt2, 1700064M15Rik, Ccdc88c, Lyset, Moap1, Gm20604, Gsc, ENSMUSG00000114826, Meg3, ENSMUSG00000098990, Tnfaip2, Asb13,
Gng4, Gm18856, ENSMUSG00000082396, Gm34639, Serpinb6c, Pxdc1, Gm15908, Tfap2a, Nedd9, 5033430I15Rik, Iars1, ENSMUSG00000091383, ENSMUSG00000106200, Faf2, Ddx46, Lect2, ENSMUSG00000097399, Gas1, ENSMUSG00000102282, Ercc6l2, Ctsl, Uqcrb, Ramacl, Cfap90, Ube2ql1,
ENSMUSG00000050334, Cox7c, Edil3, Serinc5, Arsb, Ap3b1, Gm9776, F2r, Iqgap2, ENSMUSG00000100475, ENSMUSG00000089488, Ocln, Rad17, ENSMUSG00000052293, ENSMUSG00000078941, Slc30a5, Rnf180, Mir1904, Map3k1, Parp8, Emb, Gm17509, Abhd6, Kcnk5, Nudt13,
Plau, Zmiz1, Mir3075, Gpr15lg, Txndc16, Gpr137c, Cnih1, Wdhd1, Socs4, Gm49150, ENSMUSG00000021846, Armh4, Mettl3, Abhd4, 4931414P19Rik, Psmb5, Mdp1, Tinf2, Gm49067, Cdadc1, Chmp7, Bin3, Nudt18, Sucla2, Zc3h13,
Naa16, Pibf1, Dis3, ENSMUSG00000115821, Uchl3, Slain1, ENSMUSG00000093192, ENSMUSG00000095311, Zic2, Ghr, Egflam, Gm16029, Cplane1, Nadk2, Gm49106, Gm49107, Zfr, Ankrd33b, Gm49300, Cct5, Atpsckmt, Ankrd46, Gm22353, Fzd6, ENSMUSG00000097875,
ENSMUSG00000097232, Emc2, Gm10373, Taf2, Trib1, Arc, Grina, Hgh1, Slc39a4, Slc33a2, Kctd17, Kcnj4, Gm49520, Tnfrsf13c, Naga, Tmem117, Nell2, Gm41392, Pfkm, Asb8, Snora2b, Arf3, Ddn, Lima1, Gm49494,
Tmprss12, Tmt1a, Tmt1a2, Methig1, Bin2, Igfbp6, Csad, Itgb7, Tarbp2, Hoxc9, Ppp1r1a, Zfp263, Naa60, Gm20695, Vasn, Mettl22, Abat, Usp7, ENSMUSG00000115936, Gnb1l, Rtl10, Gm49601, Cyp2ab1, Ehhadh, Etv5,
BC106179, P3h2, ENSMUSG00000101888, Wdr5b, Fam162a, Polq, Gpr156, B4galt4, Gm49735, Mir3081, Tbc1d23, Robo1, Robo2, Gabpa, Atp5pf, Usp16, Lca5l, Fam3b, Arid1b, Synj2, Pacrg, Acat2, Dll1, Zfp677, Zfp53,
Zfp213, D330041H03Rik, Uqcc4, Luc7l, Zbtb9, Gm50253, Smim29, Gm49801, Scube3, ENSMUSG00000002250, Mapk13, Ccdc167, ENSMUSG00000117434, Rsph1, Notch3, Gm50050, Gm50051, Zbtb22, ENSMUSG00000092512, AA388235, Gm20496, ENSMUSG00000096022, Abcf1, Gnl1, Prr3,
H2-T13, Gm20391, Rnf39, Runx2, Tmem151b, Dlk2, Ppp2r5d, Gnmt, Pex39, Rpl7l1, Apobec2, Plin5, Man2a1, Mtcl1, Gm49937, Emilin2, C430042M11Rik, Thada, 2010106C02Rik, Mkx, ENSMUSG00000117356, Gm18763, Usp14, Cdh2, Dsc2,
Ammecr1l, Map3k2, Slc35a4, Apbb3, Pcdhac2, Myot, Lvrn, Hsd17b4, Csnk1g3, Gramd2b, Fbn2, Arsi, Cdx1, Slc26a2, Pde6a, ENSMUSG00000093026, Mir378a, Bvht, Apcdd1, Gm50128, Zfp532, Gnal, Psmg2, Cep76, Gm20544,
Kcng2, 2210420H20Rik, Gm16312, Gm50230, Actn3, Zdhhc24, Bbs1, Cnih2, Ctsw, Gm50315, Gpha2, Ehd1, Gm14963, Ttc9c, Fen1, Tmem258, Tmem138, Cyb561a3, Prune2, D030056L22Rik, 1110059E24Rik, Abhd17b, Cemip2, Gm26207, Rcl1,
Minpp1, Gm54639, Pten, Acta2, Plce1, Gm27042, Arhgap19, Loxl4, Cutc, Cox15, Chuk, Scd1, Armh3, 4930505N22Rik, Pitx3, As3mt, 4833407H14Rik, Ccdc186, Vwa2, Rpp38, ENSMUSG00000025783, Mir7655, 4921504E06Rik, Gm13346, Zmynd19,
Nsmf, ENSMUSG00000092845, Ndor1, Tmem203, Bmyc, Lhx3, Med22, Rpl7a, Gm23969, Brd3os, Gtf3c5, ENSMUSG00000039798, ENSMUSG00000075416, Ntmt1, Dnm1, Sh2d3c, Zbtb34, Glo1-ps, Mrrf, Rbm18, Psmb7, Epc2, Lypd6b, Baz2b, ENSMUSG00000086603,
Hoxd10, Hoxd8, ENSMUSG00000105724, Ctnnd1, Zdhhc5, Madd, Mapk8ip1, Ttc17, 2810002D19Rik, Nat10, Scg5, G630016G05Rik, ENSMUSG00000086328, ENSMUSG00000103562, Gm13986, Knstrn, Tmem62, ENSMUSG00000105465, Ccndbp1, Tubgcp4, Zscan29, Frmd5, Sord, Fahd2a, Ebf4,
Adra1d, Bfsp1, Snx5, Mgme1, Insm1, Syndig1, Apmap, Srxn1, Tspyl3, Pxmp4, Pigu, Mir695, Mmp24, Cnbd2, Scand1, Gm14225, Mtcl2, Snhg11, Actr5, Sack1d, Mafb, Pkig, Ada, Zfp663, Zfp334,
Trp53rka, ENSMUSG00000087648, Gm14261, Bcas1os2, Tfap2c, Ctcfl, ENSMUSG00000087382, Sycp2, Cdh4, Gm17180, Cables2, Mir124a-3, ENSMUSG00000098051, Zfp512b, Prpf6, Ythdf3, Nceh1, Zmat3, Gm42693, Mccc1, Mccc1os, Gm5148, Abhd18, Pcdh10, Pcdh18,
Gm37854, 4930577N17Rik, Ufm1, Rfxap, Nbea, Gm8177, Tm4sf1, Igsf10, Gm38186, Etfdh, 4930579G24Rik, Etv3, Lrrc71, Mir3093, Gm3764, Rhbg, Smg5, Paqr6, Mir1905, Muc1, Slc50a1, Slc39a1, Gm43735, Riiad1, Tuft1,
ENSMUSG00000085250, Cgn, Adamtsl4, Mrps21, C920021L13Rik, Plekho1, H2bc21, H2ac18, Gm20634, ENSMUSG00000105610, ENSMUSG00000097299, ENSMUSG00000097539, Ptgfrn, Csde1, Hipk1, Inka2, Gstm4, Celsr2, Taf13, Gpsm2, Gm43097, Eeig2, Prmt6, Rtca, F3,
Gm43823, Mettl14, Alpk1, Gar1, Pla2g12a, Lef1, Cyp2u1, ENSMUSG00000097761, Gm43445, Selenof, Hs2st1, Adgrl2, Zzz3, Lrrc40, Gm43362, Ndufaf6, Cibar1, Rmdn1, Zfp292, ENSMUSG00000087623, Enho, Gm12406, Phf24, Stoml2, Tpm2,
Hrct1, Reck, Clta, Anks6, Fktn, Tmem38b, ENSMUSG00000082613, Prpf4, Cdc26, E130102H24Rik, Plpp3, Cimap2, Gm12746, Magoh, Nrdc, Foxd2, Foxd2os, Tal1, Atpaf1, ENSMUSG00000028698, Hyi, Ppcs, Zmynd12, Rimkla, Hpcal4,
Inpp5b, Cdca8, Airim, Smim12, Hdac1, Tmem39b, Rcc1, Gpatch3, Arid1a, Rps6ka1, Crybg2, Slc30a2, Pnrc2, ENSMUSG00000059291, Necap2, ENSMUSG00000097620, Pdpn, Mad2l2, Pgd, Rere, Smim1, Megf6, Prkcz, Fndc10, Ttll10,
Gm13648, Pex1, Rbm48, Gtpbp10, Fam237b, Snhg26, Kcnh2, Cdk5, Gbx1, Gm43611, Rbm33, Mnx1, Tmem214, Poln, Haus3, Dok7, Ablim2, Otop1, Nkx3-2, Lcorl, ENSMUSG00000105459, Zcchc4, Gm43705, Guf1, ENSMUSG00000107291,
Gnpda2, Commd8, Gm42571, Fip1l1, Kdr, Polr2b, Noa1, Slc4a4, Rassf6, Areg, Mrps18c, Helq, Gm43511, Spp1, Gm42793, Gm43422, Pigg, Gm43081, ENSMUSG00000106028, Ulk1, Grk3, Tmem119, Ung, Ankrd13a, 4930515G01Rik,
Mlec, Rnf10, Coq5, Ccdc60, Hspb8, Gm43122, Spring1, Rnft2, Hvcn1, Ccdc62, Mir7032, Snrnp35, Atp6v0a2, Gm42838, Scarb1, Bri3bp, Tmem132d, ENSMUSG00000086916, Gusb, Galnt17, Polr2j, Cldn15, Trim56, Gm42456, Slc12a9,
Ephb4, ENSMUSG00000106237, Tfr2, Cyp3a13, Zfp113, Gpc2, Gm43720, Zfp157, Ints1, Elfn1, Ttyh3, Rasl11a, Gtf3a, ENSMUSG00000057157, ENSMUSG00000108207, Gm42557, Gm42642, Coxfa4, Phf14, Mdfic, Ing3, Ndufa5, Asb15, Pot1a, Rbm28,
Nrf1, Chchd3, Gm14547, Slc23a4, Slc37a3, Dennd11, Tcaf2, Zfp746, Malsu1, Igf2bp3, Tra2a, Creb5, Gars1, Abcg2, Gm1070, Mrpl35, 0610030E20Rik, Gm45051, Vamp8, Sh2d6, Ctnna2, Wbp1, Stambp, Gm25054, Paip2b,
Alms1, Tgfa, Gm44417, Aplf, E230015B07Rik, Gm44388, Mcm2, Chst13, Klf15, Shq1, Trnt1, Fancd2os, Pparg, Ankrd26, Kdm5a, Bcl2l13, Bid, Necap1, ENSMUSG00000055818, Lpar5, Chd4, Gm29788, Rad51ap1, Ferry3, Etv6,
Dusp16, Apold1, Gm36582, Mgst1, Gm44013, Pde3a, Sspn, Gm44086, ENSMUSG00000063171, Leng1, Zfp580, Rasl2-9, Slc8a2, Tmem160, Gm29443, Ppp1r13l, Ercc2, Gm19345, Plaur, Cadm4, Phldb3, B9d2, Gm44924, Zfp607a, Fcgbp,
Pak4, Ggn, Zfp383, Lrfn3, Mir9769, Psenen, U2af1l4, Gm49396, Lsr, Fam187b, Hpn, Zfp536, Shank1, Tbc1d17, ENSMUSG00000109111, Cpt1c, Nosip, Prrg2, Plekha4, Lmtk3, Tubgcp5, Gm45052, Mtmr10, Gm45212, Gm10974,
Aldh1a3, Gm44688, Mrps11, Mrpl46, Ticrr, Pex11a, Wdr93, Blm, Whamm, Gm45867, Hdgfl3, ENSMUSG00000052779, Stard5, Gm16638, Nox4, Tmem135, Gm44995, Kcne3, Lamtor1, Tomt, Arfip2, ENSMUSG00000089847, Gm45799, Trim66, Scube2,
Dennd5a, Sox6, Snord14a, Pik3c2a, ENSMUSG00000108461, Tmc7, Rexo5, Eri2, Crym, Katnip, Gtf3c1, Sez6l2, Mvp, Kif22, Rusf1, Ate1, Fam53b, Ebf3, Jakmip3, Kndc1, Ifitm6, Eps8l2, Cracr2b, Fgf3, Fgf15,
Rps23rg1, Evi5l, Tubgcp3, 4931415C17Rik, Mir9768, Coprs, Gm45411, Adgra2, Gm35021, Fgf20, Mtus1, Stox2, Dctd, Cpe, Csgalnact1, Gm25661, Zfp964, ENSMUSG00000079033, Gdf15, Pik3r2, ENSMUSG00000100691, ENSMUSG00000020887, Slc27a1, Sin3b, Gm8079,
Ddx39a, Mir1668, Ier2, Gadd45gip1, Gapdh-ps16, Adgrg5, Gm31036, Slc38a7, Carmil2, 1110028F18Rik, Atxn1l, Zfp612, Aars1, Exosc6, Mon1b, Nudt7, Cdyl2, Cibar2, Cdt1, Gm45894, Egln1, Tsnax, Disc1, Gucy1a2, Cep57,
Mre11a, Ankrd49, Cep295, Shfl, Icam1, Zglp1, Raver1, ENSMUSG00000086016, ENSMUSG00000111497, Elof1, ENSMUSG00000111856, Bmper, Vps26b, Ncapd3, ENSMUSG00000111673, Gm18820, Arhgap32, Gm48717, Slc37a2, Gm48081, AW551984, Bsx, Pou2f3, Thy1, Abcg4,
Ddx6, Mpzl2, Ncam1, Idh3a, Lingo1, Prmt2ip, Scamp2, Coro2b, Gm36033, Smad6, Snapc5, Hacd3, Clpx, Zfp609, Tln2, Vps13c, Ccnb2, Rnf111, Rwdd2a, Pgm3, Cyb5r4, Nt5e, Clstn2, Gm1123, Dbr1,
Poc1a, Cacna2d2, Hyal1, Gnai2, Amigo3, Usp19, Dalrd3, Prkar2a, Uqcrc1, Cripto, Lrrc2, Stac, Cmtm8, Gm48007, Gm33460, Itga9, Limd1, Suv39h1, Porcn, Ftsj1, 1810030O07Rik, Med14, Gm14634, Maoa, Uxt,
A230072C01Rik, Cul4b, Fsip2l, Slc9a6, Zfp185, Hcfc1, Slc10a3, Mpp1, Zmym3, Magee1, Cenpi, Armcx4, B230119M05Rik, Armcx6, Mid2, Shroom2, Ubqln2, Siah1b, A830018L16Rik, Gm37162, Eloc, D030040B21Rik, Sdhaf4, ENSMUSG00000102495, Ptpn18,
Gm38049, Fam178b, Slc9a2, Nck2, Tex30, Ercc5, Slc39a10, Cavin2, Inpp1, ENSMUSG00000087022, ENSMUSG00000104310, Wdr12, Klf7, Pikfyve, Fn1, Apol7d, Cnppd1, Retreg2, Ankzf1, Atg9a, Speg, Inha, Wdfy1, ENSMUSG00000104497, Serpine2,
Pde6d, Cops7b, Atg16l1, Usp40, Gpr35, Bcl2, Serpinb8, ENSMUSG00000097648, Gli2, Nckap5, Eif2d, Pm20d1, Cdk18, Gm29629, Blacat1, ENSMUSG00000101549, Klhdc8a, Rbbp5, 6030442K20Rik, Mdm4, Gm29257, Sox13, Btg2, Mgat4e, Zbtb41,
Lamc2, Qsox1, Tor1aip1, Gm37644, Gorab, Atp1b1, ENSMUSG00000091393, Tmco1, Cfap126, Tstd1, Vangl2, Gm36937, Mndal, Pld5, Gm38101, ENSMUSG00000101746, Lin9, Gm38293, Lefty1, Mtarc1, Gm38268, Rps6kc1, Ints7, Dtl, Traf5,
Gm26879, G0s2, Gm22739, Adgb, Ltv1, Arfgef3, Gm32926, Olig3, Myb, E030030I06Rik, Hint3, Rsph4a, Hs3st5, ENSMUSG00000111377, Gm35028, P4ha1, Gm16143, Zfp365, ENSMUSG00000037747, Gm48036, Slc5a4a, Pcnt, Mcm3ap, Ybey, Col18a1,
Tpgs1, Hcn2, Misp, Tcf3, Atcay, Gm15917, Glt8d2, ENSMUSG00000111514, Fbxo7, ENSMUSG00000097692, Timp3, Gm48108, Scyl2, 1500026H17Rik, Actr6, Bltp3b, Hal, 2310039L15Rik, Gm47671, Rlig1, Slc6a15, Ccdc59, Mettl25, Cnot2, Gm31593
